microRNA set: Armc8
Species: Mus musculus
Database: miEAA, miRTarBase mature

microRNAs (6):
mmu-miR-382-3p, mmu-miR-466f-3p, mmu-miR-466i-3p, mmu-miR-466q, mmu-miR-467f, mmu-miR-669c-3p
